Set: renal cell carcinoma
Species: Homo sapiens
Database: Harmonizome dataset DISEASES Text-mining Gene-Disease Association Evidence Scores
Description: A renal carcinoma that has_material_basis_in the lining of the proximal convoluted renal tubule of the kidney. (Human Disease Ontology, DOID_4450)
Set type: disease
Association: gene-disease associations from automated text-mining of biomedical literature
Measurement: association by text-mining

Genes (787):
IL2, VHL, MTOR, CA9, TFE3, IFNA1, PRCC, FH, KRT7, ZNF135, FLCN, SLC49A4, VEGFA, PDPN, AMACR, HIF1A, SRMS, CDH6, PBRM1, TFEB, CDH16, PAX8, PAX2, IFNA2, TP53,
TPX2, MET, ELOC, EPAS1, SETD2, CUL2, CD4, CDH1, ELOB, FLT1, AKT1, CSF2, CRP, CD70, CD34, TSC2, EGFR, TPBG, PTEN, NCAM1, MLANA, PCNA, IL6, ASPSCR1, CCND1,
FGF2, HLA-A, FHIT, CD6, ABCB1, KRT20, S100A1, B3GAT1, CLDN8, EGLN3, IFNA10, SMUG1, IL21, HLA-B, MMP2, ALPG, ALPP, ALPL, HBA1, MIR210, HBA2, PDGFRB, KDR, TNF, TNFSF10,
PVALB, HLA-C, TYMP, KDM5C, RASSF1, BIRC5, RBX1, CA12, WT1, PRKN, SLC2A1, CD44, MMP9, SCHIP1, ZHX2, MITF, ENO2, KANK1, HAVCR1, SDHB, JADE1, IFNA21, LRCH4, FLT3, CD83,
TGFB1, PTHLH, BAP1, PLIN2, SPAG4, NNMT, CD80, COL18A1, MUC1, CD68, LRRC2, IL4, IFNA17, ERBB2, KANK4, CTLA4, FOXP3, EIF4EBP1, MAGEA9B, MAGEA9, FASLG, ICAM1, STAT3, MAGEA6, MIR21,
RNF139, GJB1, CALB2, ABHD14A, KDM6A, SRC, AQP1, B2M, HIVEP3, SYP, ROS1, SFRP1, VCL, RET, SPINT2, CASP3, HLA-G, ZNF77, ANXA2, BAX, MKI67, MT1G, CXCL12, KRT8, SMARCB1,
TFCP2L1, NDRG2, EGLN2, CLDN7, CDH2, HEPACAM, INO80D, ACOT6, AMMECR1L, ZNF600, KANK3, TMEM213, CORO6, SIGLEC7, FBXO47, POLR2A, C4orf46, NKX2-1, NAPSA, CHGA, TAP1, RNF112, PITX1, FN1, PRAME,
FABP7, HGF, CDKN1A, TG, TCF21, LCK, CDCP1, EZH2, FUT4, CAV1, PTGS2, RCC2, SLC17A5, DDX23, FER, SDHC, KISS1, RPLP0, GNG4, ZFP3, PDGFRA, ALB, MDM2, CXCR3, CD86,
TMSB4XP8, IFNAR2, ALK, PTPRG, CDKN1B, CASP8, ANXA4, IL1B, GSTA3, GSTA2, GSTA4, SDHD, GSTA1, TSC1, F8, PKM, CASP9, SECTM1, AFP, VIM, IL2RA, CD69, GSTP1, DLL4, NONO,
EFHD1, HDAC9, HIF1AN, KRT5, UPK3A, FTL, CCNB1, LIMCH1, KANK2, ATP6V1G3, IL36RN, LMAN2, RALYL, IGFBP3, ARPP21, FAM107A, BCL2, FADS1, PLAU, MGP, KISS1R, VEGFC, CXCR4, DKK3, FZR1,
KAAG1, RNF185, GAL3ST1, DNTT, FGF1, CTSK, ANPEP, SKP2, KLHL35, LAP3, PRF1, INHA, CXXC4, ITPR2, MIR10B, FTH1, KIT, SMARCA2, STC2, ZNF419, MMP7, BNIP3, SYCN, CXCL9, HRAS,
LGALS1, KHK, CD82, TIMP1, CMTM8, HNF4A, THRB, ABCG2, TNS1, SEMA5B, TMC5, TNS3, POFUT4, UBE2QL1, TRAF3, TTYH2, CXCL8, TXLNA, SPP1, LGALS3, PTGER4, LUC7L3, TMED6, RPS6KB1, TYMS,
SSH3, TGFBR2, RELA, ZNF773, GATA3, ACTL8, RHEBL1, RPS9, STAT1, UQCR11, EPHA2, VASH1, ZNF410, AXL, PNCK, SETD3, GSTM1, BSG, SLC35G2, DNAJB8, PPIA, CXCL10, DUSP9, TIMP2, JUN,
CLTC, ANKRD11, CACNG7, MAD2L2, ORAI3, NCR1, SDHA, MIB1, ITGAM, PGR, POLR1H, GSN, CCDC8, ELAVL1, IL7, NKX1-1, NKIRAS1, ANTXR1, CDK2, DKK2, EPOR, MIR145, TMEM74, CD40, IL26,
GGT1, NUP54, CDKN2A, SSH2, SLFN5, GATA5, IFNB1, SPINK7, IL13, RPTOR, FLT4, KRT19, H3-7, THBS1, ETNPPL, BPHL, LRIG1, CD247, HNF1B, FOLH1, TRIM8, H3-3B, APAF1, H3-3A, KLK3,
ZSCAN18, GBP4, IGF1, FSCN1, ANGPT2, BCL2L1, LATS1, BKGD, PARD3, NOTCH1, GSTT1, GSTT4, PMEL, FGF5, TRIM9, ORC2, SYNGR3, EBNA1BP2, VDR, ABCC3, TBC1D8, RARB, FUBP3, ESM1, CRABP2,
CIBAR1, TERT, CD27, CUL1, CXCL5, REN, TEAD3, ESR1, MICA, MSL2, ZEB2, CMTM3, ZNF346, LEFTY1, ANGPT1, CXCL16, LOX, PIDD1, PCDHGC3, PKMYT1, PTER, NR5A1, MIR184, KLF8, DAPK1,
TFEC, EIF4E, NME1-NME2, PTH, ANXA5, LYPD1, DKK4, LDHA, RGS5, GPANK1, IGF1R, ANAPC2, FSCN3, MIR215, LRRC3B, CT83, NDUFS7, DEFB1, DNAJC12, AR, EN2, ARID1A, BTBD2, SYT6, KRT34,
ADGRB1, CACYBP, TEX15, SEMA6A, VCAM1, PPWD1, CCND3, MSLN, TRMT1, LLGL1, JAK1, OVOL1, MAPK14, FBN2, JAK3, MCM8, ALOX12, GPX7, KHDRBS2, ICAM2, YBX3, FSCN2, ACTG1, KLLN, CYP1A1,
NFX1, APP, KLF10, TMEM176B, EDN2, PSMD7, KLRK1, MAP1LC3B, IL4R, ANKRD17, ZNF3, SEMG1, FGFR1, PPAT, CHMP1A, RPS6, EPHB1, RBM6, TK1, KRT18, TOP1, PPARG, ACTB, CXCL11, GSS,
LAMP3, SNX16, S100A4, PAQR3, PACRG, ANGPTL4, TYRO3, TRAF1, GEMIN4, CD58, TGM2, CDK4, MLH1, IGF2, NME2, IL10, XIAP, IFNL1, HP, TBPL1, MMP1, PGF, HPR, TNFRSF10C, CD276,
SOD2, MSH2, DNMT1, RAB35, RXRA, CA2, STK10, SCGN, NFKBIA, MGAT3, GAS6, CYP2D7, TPM4, TUBB, ETV2, CAVIN4, DLEC1, EGF, MXI1, SAA1, BNC1, SYDE1, PRDM16, KMT2B, HNRNPUL1,
P2RX5, SHH, OIP5, GOLGA4, PDCD4, PEBP1, CYP2D6, CD79A, OXA1L, CHD2, DOK4, BAZ1A, HORMAD1, SCUBE3, KRAS, HDLBP, EPRS1, SELE, TPD52L2, CD74, ITPKA, SYNJ2BP, CDH11, CD1C, COBL,
FNIP2, HMBS, ORAI1, DLG2, ITGB1, VBP1, CDH4, MAGEA3, TMSB4X, MIR221, IFNA6, IL1A, PSMB10, CDAN1, ANKS1B, EBAG9, ADAMTS1, ZNF10, POLR2G, SLFN12, CXADR, FNIP1, GAPDH, GAGE1, BIRC7,
SNX27, LEF1, SEPTIN5, HSP90AA1, ABCC1, FADD, E2F1, CCR4, PXN, SLC34A2, MAP3K20, PLG, WASF2, ENG, GZMB, ELOA, HPN, TTC21A, FXYD2, RICTOR, GSTM2, MAGED4, MIR17, HMGN5, MAGED4B,
CALCA, CISH, BCL2L11, CLU, FYN, SRXN1, CDH9, TXN, RAB37, DCC, PROM2, PDCD5, RASSF5, RPRM, TXNDC5, DMRT2, REL, UNC5D, CD151, NOX4, IFNAR1, DPYD, ACP3, FGFR2, PPIG,
PTBP2, TIMP3, HEY1, CD9, TIAM1, KRT14, MECOM, CAP1, GOT2, PMS2, PSMD14, PDE8A, ITGA4, POU3F2, TBXT, MMP14, GLI1, HGS, COXFA4, DDX17, PGPEP1, GAGE12I, CYP3A4, AKR1C3, ATP5MC2,
SST, CRYZ, TFAP2A, STK11, IRF1, GRP, CLCNKB, CTNNA1, MST1, C1orf174, TPM3, EML4, CTTN, AKT2, ZFP42, CA6, TPD52L1, ZNF35, CADM4, C1QBP, ETF1, LZTS1, PRM1, EPB41L1, ARID2,
SHARPIN, SLC16A1, SOSTDC1, TGFB3, ANGPT4, FZD3, BAMBI, MAML1, CXCL14, PNN, TGFB2, PLIN3, PAX3, SLC25A1, CDC73, GATM, CLEC2A, CPM, DNM2, APEH, HAS3, ITGB2, INSR, MAP1LC3C, OCRL,
POLI, RCC1, ACAT1, KEAP1, UBIAD1, BHMT, MIRLET7C, MYOG, EPCAM, SEPTIN2, THY1, WNT5A, FCGRT, ELF3, MYEF2, CALB1, CUL3, SDHAF2, AKR1B10, BRAF, FLI1, HAS2, SLC2A9, TXNRD2, RHEB,
CUBN, KIF1B, TICAM2, TBL2, PKLR, MIR222, MB, MEF2C, CDR2, BMP6, SGK1, EDNRA, SFN, PHF12, UBE2S, KITLG, THBD, FBXW7, CCNA2, AQP3, MMP10, RBPJ, HAS1, PML, MN1,
PTCH1, WNT3A, CDC25A, MUC4, NQO1, TGFBI, DES, LRP2, MMP11, EGR1, NPM1, MUC6
